Organism: Xenopus laevis
Source: Alliance of Genome Resources disease annotations
Evidence codes: IEA electronic annotation

Associated genes (2):
- mns1.L (meiosis specific nuclear structural 1 L homeolog): implicated via orthology, IEA based on MNS1 (Hsa)
- mns1.S (meiosis specific nuclear structural 1 S homeolog): implicated via orthology, IEA based on MNS1 (Hsa)

Disease: visceral heterotaxy 9
A visceral heterotaxy that is characterized by randomization of organ laterality, resulting in defects such as situs inversus and dextrocardia and that has material basis in homozygous mutation in the MNS1 gene on chromosome 15q21.
Identifier: DOID:0051023
Synonyms: autosomal visceral heterotaxy-9 with male infertility; HTX9; Visceral Heterotaxy 9, Autosomal
Parent terms: is a autosomal recessive disease; is a male infertility; is a Visceroatrial Heterotaxy, Autosomal Recessive
